# gga-let-7j-3p

Organism: Gallus gallus
Source: miRDB v6.0
Method: targets predicted by MirTarget, scored from 50 to 100; a score above 80 is most likely real

Predicted targets, score 80 to 90 (134):
YY2, PIM3, CCDC85C, SLITRK6, IPCEF1, DLX5, SLC35F1, SP9, RCOR1, FAM174A, PTPRO, MAP4K5, RBFOX2, SKP1, LONRF3, LOC423752, SAMD8, LOC422929, CRISPLD1, IPP, BPGM, PPP1R13B, ZNF800, DCAF7, KIF13B,
FRRS1L, SF3B1, USP6, MAP2K4, PHF12, RCN1, ARL5A, BST1, IRX5, CHAD, MTX3, PNAT10, HNRNPDL, EBF3, LOC107053246, RIPK2, TRHDE, BRCA1, CD200, SH3BP2, ELAVL2, ARID1B, DNM1, PDCD10, LRRC42,
PPP1R2, XKR6, FOXF1, CD151, TFDP2, ADAM9, COL9A1, TRAPPC4, CBX3, WDR33, CC2D2A, EMC7, KIF3A, LIMO1, GUCY1A2, SLMAP, MAK16, CPEB2, RAD21, PRKCD, PEX5, IKZF2, SALL1, VCL, CNR1,
TMEM204, TMEM161B, HOXA7, CTU2, KIT, HNF1B, NRSN1, AFTPH, FBXL17, RTF1, KCNH5, IRF6, CBLN3, RPRD1B, SKP2, SET, TMTC4, CNTN1, CAPN6, TOB1, RAP1B, PIK3CD, PEDS1, CXCL14, GGH,
RNASET2, KIF14, CPD, ANK3, FXR1, EYA4, MIB1, PUM2, GOLPH3, MCU, PUM1, STXBP1, DCUN1D4, LHX9, CZIB, RICTOR, KMT2C, VMP1, PPM1A, MBNL3, BCL6, FBLN5, CIR1, PLPP1, BNIP2,
RAB11FIP3, SSU72, ANTXR1, BBX, ZSWIM6, KIF5B, SNTG1, TMCC1, FLI1

Predicted targets, score 90 to 100 (85):
ADAMTS5 ADARB2 AKAP6 ARHGAP5 ATP13A3 BMPR2 C16orf52 CASD1 CAV2 CCDC186 CCSER1 CD2AP CHL1 CNTN5 COL11A1 CTTNBP2NL CUL3 DLX6 EEA1 FBXL3 FBXO28 FBXO34 FRYL GABRA1 GLRB
GOLGA7 GSC GUCY1A3 GUCY1B3 HHIP HOXA9 IL1RAP INO80D JAG2 KIF5C LDB3 LEMD3 LHX2 LRP1B LSM14A MBNL1 MBNL2 MED13 MEOX2 MMP13 MOB4 MON2 MOSPD1 MYO1E NCKAP1
NEUROG2 NOD1 NREP NRP1 ONECUT1 OTUD6A PCM1 PDE8B PHF20L1 PLPP3 PLPPR5 POU6F2 PPP4R2 PTPRE RBM27 RC3H1 REV3L RRAD SATB1 SEPTIN9 SGCD SLC18A2 SLC8A1 SMURF2 SPIN1
SPIN1L TCF7L2 TERT UBE2V2 USP7 VAMP4 ZC3H12B ZCCHC24 ZFX ZNRF3

Transcript models since retired from RefSeq, score 80 or more (186):
XM_015293903, XM_015284635, XM_015284028, XM_015284971, XM_004939307, XM_015289023, XM_015290534, XM_004943327, XM_015278183, XM_015285499, XM_015285409, XM_015283442, XM_015284062, XM_015284042, XM_015284959, XM_015287523, XM_015291390, XM_015290539, XM_015274385, XM_015284040, XM_015300449, XM_015285519, XM_015284031, XM_015285501, XM_015278255,
XM_004935737, XM_015294029, XM_015283441, XM_015279006, XM_015281230, XM_015288065, XM_015284034, XM_015274411, XM_015288555, XM_420471, XM_015284689, XM_015283443, XM_015285403, XM_015293910, XM_015288085, XM_015293904, XM_015288075, XM_015275786, XM_015293906, XM_015287521, XM_015277315, XM_015301124, XM_015283450, XM_015285788, XM_015278182,
XM_015281226, XM_015281656, XM_015302242, XM_015285407, XM_015288009, XM_004942427, XM_015284037, XM_015274382, XM_015274440, XM_015291594, XM_015290541, XM_015282080, XM_015284024, XM_015288956, XM_015278253, XM_015281927, XM_015301090, XM_015293216, XM_015288228, XM_015283449, XM_015287518, XM_015290532, XM_015287522, XM_015278249, XM_015290540,
XM_015285787, XM_015293214, XM_015281222, XM_015285789, XM_015281926, XM_015274425, XM_015274396, XM_015274407, XM_015290536, XM_015275474, XM_015285411, XM_015284041, XM_015284027, XM_015284687, XM_015286134, XM_015274436, XM_015280248, XM_015278254, XM_015293637, XM_015288046, XM_015281223, XM_004938282, XM_015287519, XM_015283448, XM_015284023,
XM_015281228, XM_015301618, XM_015287520, XM_015278248, XM_015288548, XM_015284967, XM_015290535, XM_015284022, XM_015288296, XM_015277279, XM_004946741, XM_015284016, XM_015281430, XM_015284025, XM_015290538, XM_015284033, XM_015284965, XM_015290742, XM_015289044, XM_004935738, XM_015296439, XM_015277316, XM_015278247, XM_015287271, XM_015289027,
XM_015285405, XM_015283445, XM_015285786, XM_015301620, XM_015277314, XM_015278245, XM_015280736, XM_015285406, XM_015289565, XM_015274401, XM_015298628, XM_015285785, XM_004945829, XM_015287979, XM_015288062, XM_015284043, XM_015284030, XM_015285164, XM_015297371, XM_015283444, XM_015284029, XM_015284688, XM_015281224, XM_015285500, XM_015285518,
XM_015284964, XM_419735, XM_015283439, XM_015274431, XM_015284038, XM_015289041, XM_015284966, XM_015274443, XM_015279889, XM_015281227, XM_015278246, XM_015294706, XM_015288554, XM_015283438, XM_004942698, XM_015272619, XM_015281229, XM_015283446, XM_015274392, XM_015288556, XM_015277331, XM_015283447, XM_015288060, XM_015289042, XM_015290537,
XM_004946716, XM_015279875, XM_015287962, XM_015282673, XM_004935734, XM_015284039, XM_015284035, XM_015284690, XM_015284032, XM_015284065, XM_015280240
